Organism: Homo sapiens
Source: Harmonizome dataset DisGeNET Gene-Disease Associations
Set type: disease
Association: gene-disease associations curated from genetic association studies
Measurement: genetic association by data aggregation from genome-wide association and other genetic association studies

Genes (85):
ACTB, AIM2, ATN1, BLZF1, CBLIF, CBLL2, CCR5, CD14, CD86, CHDH, COMP, CPQ, CRP, CTLA4, CYLD, EBI3, GLA, GORASP1, GPT, HAMP, HLA-B, IFNA1, IFNA13, IFNG, IGFALS,
IL10, IL12B, IL13, IL15, IL17A, IL18, IL18R1, IL1A, IL1B, IL1RN, IL2, IL4, IL6, IRF3, KALRN, LAMP3, LCN2, LSAMP, LTA, MDH2, MEFV, MICA, MUL1, NEDD4, NLRP3,
NOS2, NPC1, P3H3, PDE4A, PDLIM7, PRDX5, PRKN, PTPN22, RAB5A, RELA, REV1, RPL12, RPL7, RSL1D1, SELE, SELL, SLC11A1, SLC3A2, SLN, SMN1, SMN2, SOAT1, SOD1, SYNJ2BP, SYT1,
TGFB1, TLR4, TNF, TNFAIP3, TNFRSF1A, TNMD, TNNI3, VDAC1, VSIR, WNK1

Set: Brucellosis
A primary bacterial infectious disease that is caused by the bacteria of the genus Brucella, when humans come in contact with contaminated animals or animal products or ingestion of infected food products. The disease has_symptom fever, has_symptom sweat, has_symptom headache, has_symptom back pain, has_symptom physical weakness, has_symptom joint pain and has_symptom fatigue. (Human Disease Ontology, DOID_11077)
Link: https://www.disgenet.org/browser/0/1/0/C0006309
